Organism: Danio rerio
Source: ZFIN single-gene phenotypes, by affected structure or process
Aspect: zebrafish anatomy

Genes whose perturbation gives this phenotype (3):
- fbxo5 (F-box protein 5): (absent) fbxo5<x1/x1> ZDB-PUB-130514-1
- hdac3 (histone deacetylase 3): (decreased amount) zf551Tg + MO1-hdac3 ZDB-PUB-150924-6; (decreased distribution) zf551Tg + MO1-hdac3 ZDB-PUB-150924-6
- shroom3 (shroom family member 3): (disorganized) zf106Tg + MO1-shroom3 ZDB-PUB-121127-2

Phenotype: protoneuromast
A group of about 20 cells deposited by the migrating lateral line primordium. A few hours after deposition these cells mature to form the neuromast.
Identifier: ZFA:0005227
Parent terms: is a anatomical cluster; part of lateral line system
